PRKAR1A (Homo sapiens): relations recorded in curated interaction databases

PRKAR1A interacts with ACACA (IntAct/BioGRID) [PMID 31980649]; ACTA1 (BioGRID) [PMID 35831314]; ADAM10 (IntAct/BioGRID) [PMID 31980649]; ADRM1 (IntAct/BioGRID) [PMID 31980649]; AGO2 (BioGRID) [PMID 24778252]; AGO3 (BioGRID) [PMID 24778252]; AHCY (BioGRID) [PMID 35831314]; AHSA1 (IntAct/BioGRID) [PMID 31980649]; AICDA (IntAct/DIP) [PMID 16387847]; AIMP1 (BioGRID) [PMID 35831314]; AKAP1 (IntAct/BioGRID/HPRD) [PMID 9065479, 10764601, 12634056]; AKAP10 (IntAct/BioGRID/HPRD) [PMID 9326583, 16189514, 31515488]; AKAP11 (IntAct/BioGRID/HPRD) [PMID 10864471, 26186194, 28514442, 31980649, 33961781]; AKAP12 (IntAct/BioGRID) [PMID 31980649]; AKAP3 (IntAct/BioGRID) [PMID 26186194, 28514442, 33961781]; AKAP4 (BioGRID/HPRD) [PMID 9852104, 12606363]; AKAP5 (IntAct/BioGRID) [PMID 32296183]; AKAP7 (IntAct/BioGRID/HPRD) [PMID 12804576, 32296183]; AKT1 (BioGRID) [PMID 34941261]; ANKRD26 (IntAct/BioGRID) [PMID 26186194, 28514442, 33961781]; ANP32B (IntAct) [PMID 20195357]; AP1G1 (IntAct/BioGRID) [PMID 31980649]; AP3S1 (IntAct/BioGRID) [PMID 31980649]; ARAF (IntAct/BioGRID) [PMID 31980649]; ARFGEF1 (IntAct/DIP/BioGRID) [PMID 12571360, 19332778].
PRKAR1A interacts with ARFGEF2 (IntAct/DIP/BioGRID/HPRD) [PMID 12571360, 19332778]; ARPC3 (BioGRID) [PMID 22863883]; ASXL1 (BioGRID) [PMID 32683582]; B2M (IntAct) [PMID 28169297]; BAD (IntAct/BioGRID) [PMID 31980649]; BAHD1 (IntAct/BioGRID) [PMID 21900206]; BAP1 (BioGRID) [PMID 35446349]; BCCIP (IntAct/BioGRID) [PMID 31980649]; BCL2L11 (IntAct) [PMID 21151042]; BEX2 (IntAct) [PMID 20195357]; BIRC3 (BioGRID) [PMID 30948266]; BRD7 (IntAct) [PMID 20195357]; BTG3 (IntAct) [PMID 35914814]; BTRC (BioGRID) [PMID 25900982]; C1QBP (IntAct/BioGRID) [PMID 31980649]; C2orf88 (IntAct/BioGRID/HPRD) [PMID 16189514, 31515488, 32296183]; CALCOCO2 (BioGRID) [PMID 33545068]; CAMK2D (IntAct/BioGRID) [PMID 32707033]; CAMSAP3 (IntAct/BioGRID) [PMID 31980649]; CANX (IntAct/BioGRID) [PMID 29568061]; CAP1 (BioGRID) [PMID 35831314]; CAPN1 (BioGRID) [PMID 35831314]; CAPN11 (IntAct/BioGRID) [PMID 21988832]; CAPZB (BioGRID) [PMID 35831314]; CARM1 (BioGRID) [PMID 35831314].
PRKAR1A interacts with CBL (BioGRID) [PMID 36470425]; CBS (IntAct/BioGRID) [PMID 21900206]; CCDC8 (BioGRID) [PMID 24711643]; CCNE1 (BioGRID/HPRD) [PMID 16582606]; CCT3 (BioGRID) [PMID 35831314]; CCT5 (BioGRID) [PMID 35831314]; CCT6A (BioGRID) [PMID 35831314]; CCT7 (BioGRID) [PMID 35831314]; CCT8 (BioGRID) [PMID 35831314]; CDCA5 (BioGRID) [PMID 31010829]; CDH2 (IntAct) [PMID 20195357]; CDK2 (BioGRID/HPRD) [PMID 16582606]; CDK4 (HPRD) [PMID 16582606]; CEP250 (BioGRID) [PMID 23443559]; CERT1 (IntAct) [PMID 20195357]; CFAP65 (IntAct/BioGRID) [PMID 31980649]; CFL1 (IntAct/BioGRID) [PMID 31980649]; CFTR (IntAct) [PMID 36012204]; CHMP4B (IntAct) [PMID 20195357]; CMTR1 (IntAct) [PMID 20195357]; COQ6 (IntAct/BioGRID) [PMID 31980649]; CORO1B (IntAct/BioGRID) [PMID 31980649]; CRB1 (IntAct) [PMID 17353931]; CREB1 (BioGRID) [PMID 35831314]; CSNK1E (IntAct/BioGRID) [PMID 32707033].
PRKAR1A interacts with CSTPP1 (IntAct/BioGRID) [PMID 32296183]; CTBP1 (IntAct) [PMID 31041561]; CUL2 (BioGRID) [PMID 35831314]; CUL3 (IntAct/BioGRID) [PMID 21145461, 35563538]; CUL7 (BioGRID) [PMID 24711643]; DDX42 (IntAct/BioGRID) [PMID 31980649]; DDX5 (BioGRID) [PMID 35831314]; DHX15 (BioGRID) [PMID 35831314]; DISC1 (IntAct) [PMID 31413325]; DNAJB6 (BioGRID) [PMID 33957083]; DNAJC28 (BioGRID) [PMID 33957083]; DOCK4 (IntAct/BioGRID) [PMID 31980649]; DPYSL2 (BioGRID) [PMID 35831314]; DSCR4 (IntAct) [PMID 35914814]; DSCR9 (IntAct) [PMID 35914814]; DTX1 (IntAct/BioGRID) [PMID 32296183]; DYNC1H1 (BioGRID) [PMID 35831314]; DYRK1A (IntAct/BioGRID) [PMID 23602568, 30773093, 33961781]; DYRK1B (IntAct/BioGRID) [PMID 23602568, 32707033]; DYRK2 (IntAct/BioGRID) [PMID 32707033]; EEF1A1 (BioGRID) [PMID 35831314]; EGFR (BioGRID/HPRD) [PMID 9050991]; EGLN3 (IntAct/BioGRID) [PMID 26972000]; EIF1AX (BioGRID) [PMID 33961781]; EIF4B (BioGRID) [PMID 35831314].
PRKAR1A interacts with ELAVL1 (BioGRID) [PMID 19322201]; ELOB (BioGRID) [PMID 35831314]; EPB41L2 (IntAct/BioGRID) [PMID 31980649]; EPRS1 (BioGRID) [PMID 35831314]; ERO1A (BioGRID) [PMID 35831314]; ESR1 (IntAct/BioGRID) [PMID 31527615]; FAM153B (IntAct/BioGRID) [PMID 32296183]; FAM20C (IntAct) [PMID 22582013]; FASN (BioGRID) [PMID 35831314]; FAT1 (IntAct/BioGRID) [PMID 31980649]; FBXW8 (BioGRID) [PMID 31343991]; FGFR1 (IntAct/BioGRID) [PMID 35384245]; FLNC (BioGRID) [PMID 35831314]; FMR1 (IntAct) [PMID 31413325]; FRMD5 (IntAct/BioGRID) [PMID 24366813]; FRMD6 (IntAct) [PMID 28514442]; FYN (BioGRID) [PMID 33961781]; G6PD (IntAct/BioGRID) [PMID 31980649]; GABARAP (IntAct) [PMID 20562859]; GABARAPL1 (IntAct/BioGRID) [PMID 20562859]; GABARAPL2 (IntAct) [PMID 20562859]; GARS1 (BioGRID) [PMID 35831314]; GART (IntAct/BioGRID) [PMID 31980649, 35831314]; GATAD2B (IntAct/BioGRID) [PMID 31980649]; GET4 (BioGRID) [PMID 35831314].
PRKAR1A interacts with GNL3 (IntAct/BioGRID) [PMID 31980649]; GPR161 (IntAct/BioGRID) [PMID 26186194, 28514442, 31515488, 33961781]; GPX8 (IntAct/BioGRID) [PMID 31980649]; GRB2 (BioGRID/HPRD) [PMID 9050991]; GRWD1 (IntAct/BioGRID) [PMID 31980649]; GSK3A (BioGRID) [PMID 35271311]; GSK3B (IntAct/BioGRID) [PMID 23602568, 29568061, 32707033]; GSTM3 (BioGRID) [PMID 35831314]; GTF2I (BioGRID) [PMID 35831314]; GTF3C5 (IntAct/BioGRID) [PMID 31980649]; H1-2 (IntAct/BioGRID) [PMID 31980649]; H1-4 (IntAct/BioGRID) [PMID 31980649]; HEXA (BioGRID) [PMID 35831314]; HIGD1A (IntAct/BioGRID) [PMID 31980649]; HIGD1C (IntAct/BioGRID) [PMID 31980649]; HIVEP1 (BioGRID) [PMID 21988832]; HLA-A (IntAct/BioGRID/HPRD) [PMID 6333425, 31980649]; HLA-C (IntAct/BioGRID) [PMID 31980649]; HNRNPK (BioGRID) [PMID 35831314]; HNRNPM (BioGRID) [PMID 35831314]; HRAS (BioGRID) [PMID 30442766]; HSPA5 (BioGRID) [PMID 36042349]; HSPA8 (IntAct/BioGRID) [PMID 31980649, 35831314]; HSPA9 (BioGRID) [PMID 35831314]; HSPB1 (IntAct/BioGRID) [PMID 31980649].
PRKAR1A interacts with HTATIP2 (BioGRID) [PMID 35831314]; HUWE1 (IntAct) [PMID 20195357]; IARS1 (BioGRID) [PMID 35831314]; IFI16 (BioGRID) [PMID 25693804]; ILK (IntAct/BioGRID) [PMID 25852190]; IMPDH2 (BioGRID) [PMID 35831314]; IQCB1 (IntAct/BioGRID) [PMID 27173435]; ITGA4 (HPRD) [PMID 17369818]; JAK3 (IntAct/BioGRID) [PMID 32707033]; JUP (IntAct/BioGRID) [PMID 31980649]; KARS1 (BioGRID) [PMID 35831314]; KDELR1 (IntAct/BioGRID) [PMID 31980649]; KHDRBS1 (IntAct/BioGRID) [PMID 31980649]; KLHL28 (BioGRID) [PMID 33961781]; KRAS (BioGRID) [PMID 30442766]; LARS1 (BioGRID) [PMID 35831314]; LATS1 (BioGRID) [PMID 35941108, 36736316]; LATS2 (BioGRID) [PMID 36736316]; LLGL2 (IntAct/BioGRID) [PMID 31980649]; LRRK2 (IntAct) [PMID 31046837]; MAGEB2 (IntAct/BioGRID) [PMID 31980649]; MAP1LC3B (IntAct/BioGRID) [PMID 20562859, 31006538, 33545068]; MAP1LC3C (IntAct) [PMID 20562859]; MAP4 (BioGRID) [PMID 35831314]; MAPK6 (IntAct/BioGRID) [PMID 21900206].
PRKAR1A interacts with MAPK7 (IntAct/BioGRID) [PMID 31980649]; MAPT (IntAct) [PMID 35063084]; MARS1 (BioGRID) [PMID 35831314]; MAT2A (BioGRID) [PMID 35831314]; MAT2B (BioGRID) [PMID 35831314]; MCM3 (IntAct/BioGRID) [PMID 31980649]; MCMBP (BioGRID) [PMID 35831314]; MCRS1 (IntAct/BioGRID) [PMID 17353931]; MEN1 (BioGRID) [PMID 22939629]; MEPCE (IntAct/BioGRID) [PMID 31980649]; METTL15 (BioGRID) [PMID 33961781]; MOB2 (IntAct/BioGRID) [PMID 31980649]; MOB3C (BioGRID) [PMID 37536630]; MTOR (BioGRID) [PMID 16963469]; MYO7A (BioGRID/HPRD) [PMID 10889203]; NAP1L1 (IntAct/BioGRID) [PMID 31980649]; NBR1 (BioGRID) [PMID 33545068]; NCL (IntAct) [PMID 20195357]; NELL2 (IntAct/BioGRID) [PMID 21900206]; NFX1 (BioGRID) [PMID 31059266]; NPM1 (BioGRID) [PMID 23402259]; NPRL2 (IntAct/BioGRID) [PMID 17353931]; NRAS (BioGRID) [PMID 30442766]; NUAK1 (IntAct/BioGRID) [PMID 17353931, 32707033]; NXF1 (IntAct/BioGRID) [PMID 31980649].
PRKAR1A interacts with OBSL1 (BioGRID) [PMID 31343991]; OGA (IntAct/BioGRID) [PMID 31980649]; OGT (BioGRID) [PMID 32994395]; OTUB1 (BioGRID) [PMID 35831314]; PABPC1 (BioGRID) [PMID 35831314]; PABPC4 (BioGRID) [PMID 35831314]; PAK2 (BioGRID) [PMID 35831314]; PALM2AKAP2 (IntAct/BioGRID) [PMID 26186194, 28514442, 33961781]; PAM (IntAct) [PMID 20195357]; PATZ1 (BioGRID) [PMID 20026299]; PAXBP1 (BioGRID) [PMID 33961781]; PDCD2L (IntAct/BioGRID) [PMID 31980649]; PDE3A (IntAct/DIP) [PMID 19332778]; PDE4DIP (IntAct) [PMID 21569246]; PFDN5 (BioGRID) [PMID 22863883]; PFN2 (BioGRID) [PMID 35831314]; PGAM5 (IntAct/BioGRID) [PMID 31980649]; PHKA1 (BioGRID) [PMID 22939629]; PJA2 (BioGRID) [PMID 21423175]; PLCB3 (BioGRID) [PMID 33961781, 35831314]; PLEKHF2 (IntAct/BioGRID/HPRD) [PMID 16189514, 19060904]; PLK1 (IntAct/BioGRID) [PMID 25659891, 31980649, 32707033]; PLK2 (IntAct/BioGRID) [PMID 32707033]; PLS3 (BioGRID) [PMID 35831314]; PPP1CA (BioGRID) [PMID 16582606].
PRKAR1A interacts with PPP1R12A (IntAct) [PMID 20195357]; PRDX3 (BioGRID) [PMID 35831314]; PRKACA (IntAct/DIP/BioGRID/HPRD) [PMID 9405392, 15655353, 16376338, 16387847, 17353931, 21614075 and 13 more]; PRKACB (IntAct/BioGRID) [PMID 21880142, 23455922, 26186194, 28514442, 31980649, 32707033 and 2 more]; PRKACG (IntAct/BioGRID) [PMID 26186194, 28514442, 33961781]; PRKAR1B (IntAct/BioGRID/HPRD) [PMID 8407966, 12634056, 26186194, 28514442, 31980649, 32296183 and 1 more]; PRKAR2B (IntAct/BioGRID) [PMID 28514442]; PRKCA (BioGRID) [PMID 31980649, 36736316]; PRKCB (IntAct/BioGRID) [PMID 31980649]; PRKCI (IntAct/BioGRID) [PMID 31980649]; PRKCZ (IntAct/BioGRID) [PMID 31980649]; PRKN (BioGRID) [PMID 35256949, 35509820]; PRKX (IntAct/BioGRID/HPRD) [PMID 10026146, 16491121]; PRMT1 (BioGRID) [PMID 34728620]; PRNP (BioGRID) [PMID 36543142]; PRPF31 (BioGRID) [PMID 22939629]; PRPF40A (IntAct/BioGRID/HPRD) [PMID 15231748]; PSME1 (BioGRID) [PMID 35831314]; PSMG1 (IntAct) [PMID 35914814]; PTK6 (IntAct/BioGRID) [PMID 31980649]; PYCARD (IntAct/BioGRID/HPRD) [PMID 16189514, 31515488]; PYCR1 (IntAct/BioGRID) [PMID 31980649]; QARS1 (BioGRID) [PMID 35831314]; RAF1 (BioGRID) [PMID 16364241]; RAN (BioGRID) [PMID 35831314].
PRKAR1A interacts with RARA (BioGRID) [PMID 20215566, 23402259]; RARS1 (BioGRID) [PMID 35831314]; RBFOX1 (IntAct/BioGRID) [PMID 31980649]; RBFOX2 (IntAct/BioGRID) [PMID 31980649]; RBFOX3 (IntAct/BioGRID) [PMID 31980649]; RC3H2 (BioGRID) [PMID 30209976]; RDX (BioGRID) [PMID 35831314]; RECQL4 (BioGRID) [PMID 29229926]; RFC2 (IntAct/BioGRID/HPRD) [PMID 15096576, 15655353, 16582606]; ROCK1 (IntAct/BioGRID) [PMID 31980649]; ROS1 (IntAct/BioGRID) [PMID 35384245]; RPL36A (IntAct/BioGRID) [PMID 31980649]; RPL6 (IntAct/BioGRID) [PMID 31980649]; RPL8 (IntAct/BioGRID) [PMID 31980649]; RPN2 (BioGRID) [PMID 36168628]; RPS17 (IntAct) [PMID 20195357]; RPS6KA3 (IntAct/BioGRID) [PMID 31980649]; RRP1B (IntAct) [PMID 19710015]; RSPH3 (IntAct/BioGRID) [PMID 32296183]; S100A7 (IntAct/BioGRID) [PMID 31980649]; S100A7A (IntAct/BioGRID) [PMID 31980649]; SAFB (BioGRID) [PMID 22939629]; SAP130 (BioGRID) [PMID 35831314]; SBNO1 (BioGRID) [PMID 33961781]; SERPINH1 (IntAct/BioGRID) [PMID 31980649].
PRKAR1A interacts with SET (IntAct/BioGRID) [PMID 20195357]; SETD7 (BioGRID) [PMID 21988832]; SH3GL3 (IntAct/BioGRID) [PMID 31980649]; SH3PXD2B (BioGRID) [PMID 33961781]; SLC25A11 (IntAct/BioGRID) [PMID 31980649]; SLC25A27 (IntAct) [PMID 20195357]; SLC2A4 (BioGRID/HPRD) [PMID 16396496]; SLC38A5 (BioGRID) [PMID 22939629]; SMAD2 (IntAct/BioGRID/HPRD) [PMID 15231748]; SMURF1 (BioGRID) [PMID 23184937]; SNRNP40 (IntAct/BioGRID) [PMID 31980649]; SOX2 (IntAct/BioGRID) [PMID 23667531]; SP1 (BioGRID) [PMID 35831314]; SPART (IntAct/BioGRID) [PMID 32296183]; SPTBN1 (IntAct) [PMID 20195357]; SQSTM1 (BioGRID) [PMID 33545068]; SRR (BioGRID) [PMID 35831314]; SSB (BioGRID) [PMID 35831314]; SSRP1 (IntAct) [PMID 20195357]; STK39 (IntAct/BioGRID) [PMID 31980649]; STOML2 (IntAct/BioGRID) [PMID 26186194, 28514442, 33961781]; STXBP1 (IntAct) [PMID 20195357]; SUZ12 (IntAct/BioGRID) [PMID 31980649]; TAB1 (IntAct/BioGRID) [PMID 21900206]; TCEAL5 (IntAct) [PMID 20195357].
PRKAR1A interacts with TIPRL (BioGRID) [PMID 35831314]; TLN1 (BioGRID) [PMID 35831314]; TRAF2 (BioGRID) [PMID 35831314]; TRIM67 (BioGRID) [PMID 36215168]; TSNAX (BioGRID) [PMID 35831314]; TUFM (BioGRID) [PMID 35831314]; TULP3 (IntAct/BioGRID) [PMID 23414517, 33187986]; UBC (BioGRID) [PMID 16196087]; UBE2I (IntAct) [PMID 20936779]; UBE2M (IntAct/BioGRID) [PMID 17353931]; UHRF1 (IntAct/BioGRID) [PMID 31980649]; USP10 (IntAct/BioGRID) [PMID 31980649]; VAPA (IntAct/BioGRID) [PMID 26496610, 31980649, 35271311]; VAPB (IntAct/BioGRID) [PMID 28514442, 31980649, 33961781, 35271311]; VAT1 (BioGRID) [PMID 35831314]; VPS29 (IntAct/BioGRID) [PMID 31980649]; WDCP (IntAct/BioGRID) [PMID 21900206]; WNK1 (BioGRID) [PMID 20936779]; XPO1 (BioGRID) [PMID 26673895]; XRCC6 (IntAct) [PMID 20195357]; YWHAZ (BioGRID) [PMID 16376338]; ZBED1 (IntAct/BioGRID) [PMID 21900206, 26186194, 28514442, 33961781]; ZFP91 (IntAct/BioGRID) [PMID 31980649]; ZRANB1 (BioGRID) [PMID 35944360].